Organism: Homo sapiens
Source: Enrichr library PheWeb 2019
Set type: genes mapped to variants associated with a trait
Resource: http://pheweb.sph.umich.edu/

Genes (16):
- APIP (APAF1 interacting protein)
- CDC42EP3 (CDC42 effector protein 3)
- CHST9 (carbohydrate sulfotransferase 9)
- EFCAB6 (EF-hand calcium binding domain 6)
- EGLN3 (egl-9 family hypoxia inducible factor 3)
- GPRIN3 (GPRIN family member 3)
- KRTAP5-5 (keratin associated protein 5-5)
- MELK (maternal embryonic leucine zipper kinase)
- NR2F1 (nuclear receptor subfamily 2 group F member 1)
- PAX5 (paired box 5)
- PLPBP (pyridoxal phosphate binding protein)
- SDC2 (syndecan 2)
- SPTSSA (serine palmitoyltransferase small subunit A)
- TCF4 (transcription factor 4)
- ZMIZ1 (zinc finger MIZ-type containing 1)
- ZNF703 (zinc finger protein 703)

Gene set: Corneal opacity and other disorders of cornea
